pre-mRNA binding (GO:0036002)
Mus musculus, miEAA, GO Annotations indirect mature

microRNAs (33):
mmu-miR-23b-3p, mmu-miR-292a-5p, mmu-miR-124-3p, mmu-miR-136-5p, mmu-miR-450b-5p, mmu-miR-743b-3p, mmu-miR-129-5p, mmu-miR-34b-5p, mmu-miR-290a-5p, mmu-miR-23a-3p, mmu-miR-15a-5p, mmu-miR-425-5p, mmu-miR-24-3p, mmu-miR-541-5p, mmu-miR-297a-5p, mmu-miR-539-5p, mmu-miR-223-3p, mmu-miR-340-5p, mmu-miR-706, mmu-miR-149-5p, mmu-miR-33-5p, mmu-miR-758-3p, mmu-miR-669d-5p, mmu-miR-452-3p, mmu-miR-876-5p,
mmu-miR-26a-5p, mmu-miR-30e-5p, mmu-miR-17-5p, mmu-miR-669g, mmu-miR-181a-5p, mmu-miR-743a-3p, mmu-miR-301b-3p, mmu-miR-19b-3p
